Organism: Mus musculus
Source: singleCellBase
Tissue: Eye

Markers, PMID 32620864 (2):
Slc18a3 Tfap2a

Cell type: Amacrine cells, Eye
Papers: Comprehensive identification of mRNA isoforms reveals the diversity of neural cell-surface molecules with roles in retinal development and disease
